Methanosarcina barkeri str. Fusaro: curated Gene Ontology annotations
Source: UniProt-GOA
Evidence codes: EXP inferred from experiment; IDA direct assay; IPI physical interaction; ISS sequence or structural similarity; NAS non-traceable author statement

cytoplasm (cellular component, GO:0005737)
- mcrA (Methyl-coenzyme M reductase subunit alpha): located in, ISS
- mcrB (Methyl-coenzyme M reductase subunit beta): located in, ISS
- mcrG (Methyl-coenzyme M reductase subunit gamma): located in, ISS

membrane (cellular component, GO:0016020)
- hdrE (Dihydromethanophenazine:CoB--CoM heterodisulfide reductase subunit E): located in, NAS PMID:9063468

proteasome core complex, alpha-subunit complex (cellular component, GO:0019773)
- psmA (Proteasome subunit alpha): part of, ISS

DNA repair (biological process, GO:0006281)
- Mbar_A0737 (Hypoxanthine DNA glycosylase): involved in, IDA PMID:21642431

deoxyribonucleoside monophosphate catabolic process (biological process, GO:0009159)
- Mbar_A1510 (Putative 2'-deoxynucleoside 5'-phosphate N-hydrolase 1): involved in, ISS

methanogenesis (biological process, GO:0015948)
- hdrE: involved in, IDA PMID:8174566
- hdrD (Dihydromethanophenazine:CoB--CoM heterodisulfide reductase subunit D): involved in, IDA PMID:8174566

pyrrolysine biosynthetic process (biological process, GO:0071524)
- pylB (3-methylornithine synthase): involved in, IDA PMID:21455182

siroheme biosynthetic process (biological process, GO:0019354)
- Mbar_A1461 (Precorrin-2 dehydrogenase): involved in, IDA PMID:21197080
- Mbar_A1791 (S-adenosyl-L-methionine-dependent uroporphyrinogen III methyltransferase): involved in, IDA PMID:21197080

4 iron, 4 sulfur cluster binding (molecular function, GO:0051539)
- pylB: enables, IDA PMID:22095926

5-hydroxymethyl-dUMP N-hydrolase activity (molecular function, GO:0070694)
- Mbar_A1510: enables, ISS

CoB--CoM heterodisulfide reductase activity (molecular function, GO:0051912)
- hdrE: enables, ISS; enables, IDA PMID:8174566
- hdrD: enables, ISS; enables, IDA PMID:8174566

L-malate dehydrogenase (NAD+) activity (molecular function, GO:0030060)
- mdh (Malate dehydrogenase): enables, ISS

aminoacyl-tRNA deacylase activity (molecular function, GO:0002161)
- alaXM (Alanyl-tRNA editing protein AlaX-M): enables, IDA PMID:14663147

coenzyme-B sulfoethylthiotransferase activity (molecular function, GO:0050524)
- mcrA: enables, ISS
- mcrB: enables, ISS
- mcrG: enables, ISS

hexulose-6-phosphate synthase activity (molecular function, GO:0043801)
- faeB-hpsB (Bifunctional enzyme Fae/Hps): enables, EXP PMID:16075199

hypoxanthine DNA N-glycosylase activity (molecular function, GO:0097507)
- Mbar_A0737: enables, IDA PMID:21642431

intramolecular transferase activity (molecular function, GO:0016866)
- pylB: enables, IDA PMID:21455182

monomethylamine methyltransferase activity (molecular function, GO:0043852)
- mtmB3 (Monomethylamine methyltransferase MtmB3): enables, IDA PMID:9195968

precorrin-2 dehydrogenase activity (molecular function, GO:0043115)
- Mbar_A1461: enables, IDA PMID:21197080

protein binding (molecular function, GO:0005515)
- mtaB (Methanol--corrinoid protein co-methyltransferase): enables, IPI with UniProtKB:Q46EH4 PMID:17142327
- mtaC (Methanol--corrinoid protein): enables, IPI with UniProtKB:Q46EH3 PMID:17142327

sirohydrochlorin cobaltochelatase activity (molecular function, GO:0016852)
- cbiX (Sirohydrochlorin cobaltochelatase): enables, EXP PMID:12686546

uroporphyrin-III C-methyltransferase activity (molecular function, GO:0004851)
- Mbar_A1791: enables, IDA PMID:21197080
